Organism: Mus musculus
Source: Mouse Genome Informatics, Mammalian Phenotype annotations of single-gene genotypes

Genes whose perturbation gives this phenotype (8):
- Col11a2 (collagen, type XI, alpha 2): Col11a2<tm1Mne>/Col11a2<tm1Mne> PMID:10581026
- Col9a1 (collagen, type IX, alpha 1): Col9a1<tm1Jae>/Col9a1<tm1Jae> PMID:15802199
- Hpn (hepsin): Hpn<tm1Qwu>/Hpn<tm1Qwu> PMID:17620368
- Mcoln3 (mucolipin 3): Mcoln3<Va>/Mcoln3<+>; Mcoln3<Va>/Mcoln3<Va>
- Pax8 (paired box 8): Pax8<tm1Pgr>/Pax8<tm1Pgr> PMID:14981357
- Slc26a4 (solute carrier family 26, member 4): Slc26a4<loop>/Slc26a4<loop> PMID:24760582
- Tectb (tectorin beta): Tectb<tm1Gpr>/Tectb<tm1Gpr> PMID:17220887
- Thrb (thyroid hormone receptor beta): Thrb<tm1Df>/Thrb<tm1Df> PMID:11739587; Thrb<tm3Few>/Thrb<tm3Few> PMID:12925699; Thrb<tm4Few>/Thrb<tm4Few> PMID:12925699; 2 more

Phenotype: enlarged tectorial membrane
increased size of the overlaying membrane of cochlear duct, an extracellular matrix of the inner ear that contacts the stereocilia bundles of specialized sensory hair cells
Identifier: MP:0004591
Synonyms: increased tectorial membrane size
Parent terms: is a abnormal tectorial membrane morphology
